Organism: Homo sapiens
Source: DSigDB
Evidence: approved drug, PubChem bioassay activity

Targets (3):
- HTR3A (5-hydroxytryptamine receptor 3A)
- DRD2 (dopamine receptor D2)
- HTR4 (5-hydroxytryptamine receptor 4)

Compound: Metoclopramide hydrochloride monohydrate
